microRNA set: GO0016772 transferase activity transferring phosphorus containing groups
Species: Mus musculus
Database: miEAA, miRWalk GO mature

microRNAs (76):
- mmu-let-7b-5p
- mmu-mir-100
- mmu-miR-101a-3p
- mmu-miR-103-3p
- mmu-miR-106a-5p
- mmu-miR-106b-5p
- mmu-miR-122-5p
- mmu-miR-124-3p
- mmu-miR-125b-5p
- mmu-miR-133a-3p
- mmu-miR-134-5p
- mmu-miR-136-5p
- mmu-mir-137
- mmu-miR-140-5p
- mmu-miR-141-3p
- mmu-miR-143-3p
- mmu-miR-145a-5p
- mmu-miR-146a-5p
- mmu-miR-148a-3p
- mmu-miR-148b-3p
- mmu-miR-149-5p
- mmu-miR-152-3p
- mmu-miR-155-5p
- mmu-miR-15a-5p
- mmu-miR-17-5p
- mmu-miR-181a-5p
- mmu-miR-181b-5p
- mmu-miR-183-5p
- mmu-miR-190a-5p
- mmu-miR-191-5p
- mmu-miR-195a-5p
- mmu-miR-199b-3p
- mmu-miR-19b-3p
- mmu-miR-1a-3p
- mmu-miR-200a-3p
- mmu-miR-200b-3p
- mmu-miR-200c-3p
- mmu-miR-204-5p
- mmu-miR-205-5p
- mmu-miR-20a-5p
- mmu-miR-20b-5p
- mmu-miR-210-3p
- mmu-miR-219a-5p
- mmu-miR-221-3p
- mmu-miR-222-3p
- mmu-miR-223-3p
- mmu-miR-24-3p
- mmu-miR-26a-5p
- mmu-miR-297a-5p
- mmu-miR-29b-3p
- mmu-miR-301b-3p
- mmu-miR-30a-5p
- mmu-miR-30d-5p
- mmu-miR-30e-5p
- mmu-miR-31-5p
- mmu-miR-324-3p
- mmu-miR-340-5p
- mmu-miR-34b-5p
- mmu-miR-362-5p
- mmu-miR-370-3p
- mmu-miR-375-3p
- mmu-miR-425-5p
- mmu-miR-429-3p
- mmu-miR-451a
- mmu-miR-455-3p
- mmu-miR-494-3p
- mmu-miR-503-5p
- mmu-miR-511-3p
- mmu-miR-541-5p
- mmu-miR-709
- mmu-miR-758-3p
- mmu-miR-7b-5p
- mmu-miR-9-5p
- mmu-miR-92a-3p
- mmu-miR-93-5p
- mmu-miR-96-5p
